Gene set: AARSD1
Species: Homo sapiens
Database: Enrichr library BioPlex 2017
Set type: proteins that physically interact with the named protein or belong to its complex
Resource: http://bioplex.hms.harvard.edu/

Genes (44):
- SASS6 (SAS-6 centriolar assembly protein)
- WNK1 (WNK lysine deficient protein kinase 1)
- PEAK1 (pseudopodium enriched atypical kinase 1)
- ALMS1 (ALMS1 centrosome and basal body associated protein)
- STIL (STIL centriolar assembly protein)
- UBXN1 (UBX domain protein 1)
- RIC8B (RIC8 guanine nucleotide exchange factor B)
- NCAPG (non-SMC condensin I complex subunit G)
- RICTOR (RPTOR independent companion of MTOR complex 2)
- MLF1 (myeloid leukemia factor 1)
- POC5 (POC5 centriolar protein)
- LUZP1 (leucine zipper protein 1)
- RAD21 (RAD21 cohesin complex component)
- TRAPPC4 (trafficking protein particle complex subunit 4)
- HOOK1 (hook microtubule tethering protein 1)
- BORA (BORA aurora kinase A activator)
- HECTD1 (HECT domain E3 ubiquitin protein ligase 1)
- ERCC6L (ERCC excision repair 6 like DNA helicase)
- PARVG (parvin gamma)
- RGS20 (regulator of G protein signaling 20)
- PLEKHG7 (pleckstrin homology and RhoGEF domain containing G7)
- BRCA2 (BRCA2 DNA repair associated)
- FBXO7 (F-box protein 7)
- RPL23 (ribosomal protein L23)
- DDHD2 (DDHD domain containing 2)
- USP10 (ubiquitin specific peptidase 10)
- JADE2 (jade family PHD finger 2)
- TRIP13 (thyroid hormone receptor interactor 13)
- NPHP3 (nephrocystin 3)
- ARRB2 (arrestin beta 2)
- TAB1 (TGF-beta activated kinase 1 (MAP3K7) binding protein 1)
- TAT (tyrosine aminotransferase)
- KIF1A (kinesin family member 1A)
- SACK1H (scaffolding CK1 anchoring protein H)
- YKT6 (YKT6 vesicular SNARE protein)
- ITPRID2 (ITPR interacting domain containing 2)
- TRIM45 (tripartite motif containing 45)
- RHOJ (ras homolog family member J)
- RBM14-RBM4 (RBM14-RBM4 readthrough)
- APAF1 (apoptotic peptidase activating factor 1)
- MAP3K7 (mitogen-activated protein kinase kinase kinase 7)
- FIGNL1 (fidgetin like 1)
- HPS5 (HPS5 biogenesis of lysosomal organelles complex 2 subunit 2)
- ALKBH2 (alkB homolog 2, alpha-ketoglutarate dependent dioxygenase)
